# autonomic

Organism: Homo sapiens
Source: Harmonizome dataset GeneRIF Biological Term Annotations
Set type: biological term
Association: gene-biological term associations from literature-supported statements describing functions of genes
Measurement: association by literature curation

Genes (68):
- SNCA (synuclein alpha)
- CHRM2 (cholinergic receptor muscarinic 2)
- LEP (leptin)
- NGF (nerve growth factor)
- KIF1A (kinesin family member 1A)
- NPSR1 (neuropeptide S receptor 1)
- NOS3 (nitric oxide synthase 3)
- FMR1 (fragile X messenger ribonucleoprotein 1)
- TH (tyrosine hydroxylase)
- WNK1 (WNK lysine deficient protein kinase 1)
- GSTM1 (glutathione S-transferase mu 1)
- TLX2 (T cell leukemia homeobox 2)
- CHGA (chromogranin A)
- ADRB1 (adrenoceptor beta 1)
- TCF7L2 (transcription factor 7 like 2)
- AGXT2 (alanine--glyoxylate aminotransferase 2)
- SCN1A (sodium voltage-gated channel alpha subunit 1)
- DCTN1 (dynactin subunit 1)
- SIRT1 (sirtuin 1)
- GBA1 (glucosylceramidase beta 1)
- SCN9A (sodium voltage-gated channel alpha subunit 9)
- GATA3 (GATA binding protein 3)
- DNMT1 (DNA methyltransferase 1)
- KCNQ1 (potassium voltage-gated channel subfamily Q member 1)
- RAMP1 (receptor activity modifying protein 1)
- TEK (TEK receptor tyrosine kinase)
- PHOX2B (paired like homeobox 2B)
- ESR1 (estrogen receptor 1)
- HGF (hepatocyte growth factor)
- DBH (dopamine beta-hydroxylase)
- NPPA (natriuretic peptide A)
- GNB3 (G protein subunit beta 3)
- PINK1 (PTEN induced kinase 1)
- PRNP (prion protein (Kanno blood group))
- NTRK1 (neurotrophic receptor tyrosine kinase 1)
- NPFFR2 (neuropeptide FF receptor 2)
- PDSS1 (decaprenyl diphosphate synthase subunit 1)
- GSTT1 (glutathione S-transferase theta 1)
- COMT (catechol-O-methyltransferase)
- LRRK2 (leucine rich repeat kinase 2)
- MAPT (microtubule associated protein tau)
- PDYN (prodynorphin)
- TTR (transthyretin)
- GCH1 (GTP cyclohydrolase 1)
- ADRB2 (adrenoceptor beta 2)
- SPTLC1 (serine palmitoyltransferase long chain base subunit 1)
- SLC6A4 (solute carrier family 6 member 4)
- HTR2A (5-hydroxytryptamine receptor 2A)
- B2M (beta-2-microglobulin)
- APP (amyloid beta precursor protein)
- LMNB1 (lamin B1)
- RETREG1 (reticulophagy regulator 1)
- SPTLC2 (serine palmitoyltransferase long chain base subunit 2)
- AGTR1 (angiotensin II receptor type 1)
- MC4R (melanocortin 4 receptor)
- CRP (C-reactive protein)
- HCRTR1 (hypocretin receptor 1)
- PPY (pancreatic polypeptide)
- CRH (corticotropin releasing hormone)
- HFE (homeostatic iron regulator)
- NPY (neuropeptide Y)
- NPY1R (neuropeptide Y receptor Y1)
- MPZ (myelin protein zero)
- EDN1 (endothelin 1)
- AAAS (aladin WD repeat nucleoporin)
- KCNH2 (potassium voltage-gated channel subfamily H member 2)
- CYP11B2 (cytochrome P450 family 11 subfamily B member 2)
- GAST (gastrin)
